Gene list: LINC01801
Species: Homo sapiens
Database: Enrichr library lncHUB lncRNA Co-Expression
Set type: genes whose expression correlates most with the named gene across public RNA-seq samples
Resource: https://amp.pharm.mssm.edu/lnchub/

Genes (100):
- AFF3 (ALF transcription elongation factor 3)
- ANKHD1 (ankyrin repeat and KH domain containing 1)
- ANKHD1-EIF4EBP3 (ANKHD1-EIF4EBP3 readthrough)
- ANKRD17 (ankyrin repeat domain 17)
- ARID2 (AT-rich interaction domain 2)
- ARID4A (AT-rich interaction domain 4A)
- ASH1L (ASH1 like histone lysine methyltransferase)
- ATF7 (activating transcription factor 7)
- ATG2B (autophagy related 2B)
- BAZ2A (bromodomain adjacent to zinc finger domain 2A)
- BCL2 (BCL2 apoptosis regulator)
- BDP1 (BDP1 general transcription factor IIIB subunit)
- BICRAL (BICRA like chromatin remodeling complex associated protein)
- BIVM-ERCC5 (BIVM-ERCC5 readthrough)
- BOD1L1 (biorientation of chromosomes in cell division 1 like 1)
- BPTF (bromodomain PHD finger transcription factor)
- CARD8 (caspase recruitment domain family member 8)
- CCNI (cyclin I)
- CD34 (CD34 molecule)
- CHD6 (chromodomain helicase DNA binding protein 6)
- CHD8 (chromodomain helicase DNA binding protein 8)
- CNOT6L (CCR4-NOT transcription complex subunit 6 like)
- CRAMP1 (cramped chromatin regulator 1)
- CREB1 (cAMP responsive element binding protein 1)
- CREBBP (CREB binding lysine acetyltransferase)
- DDX17 (DEAD-box helicase 17)
- DENND4C (DENN domain containing 4C)
- ELF2 (E74 like ETS transcription factor 2)
- EPC1 (enhancer of polycomb 1)
- EPC2 (enhancer of polycomb 2)
- FBXO16 (F-box protein 16)
- FHIP2A (FHF complex subunit HOOK interacting protein 2A)
- FLI1 (Fli-1 proto-oncogene, ETS transcription factor)
- FOXO3B (forkhead box O3B)
- GIGYF2 (GRB10 interacting GYF protein 2)
- HEATR5B (HEAT repeat containing 5B)
- HELZ (helicase with zinc finger)
- HERC1 (HECT and RLD domain containing E3 ubiquitin protein ligase family member 1)
- IREB2 (iron responsive element binding protein 2)
- ITGA4 (integrin subunit alpha 4)
- KAT6A (lysine acetyltransferase 6A)
- KAT6B (lysine acetyltransferase 6B)
- KMT2A (lysine methyltransferase 2A)
- KMT2D (lysine methyltransferase 2D)
- LATS1 (large tumor suppressor kinase 1)
- LRBA (LPS responsive beige-like anchor protein)
- LRRC70 (leucine rich repeat containing 70)
- MACF1 (microtubule actin crosslinking factor 1)
- MARF1 (meiosis regulator and mRNA stability factor 1)
- MED13L (mediator complex subunit 13L)
- MED23 (mediator complex subunit 23)
- MFAP3 (microfibril associated protein 3)
- MIDEAS (mitotic deacetylase associated SANT domain protein)
- MIGA1 (mitoguardin 1)
- MYB (MYB proto-oncogene, transcription factor)
- MYO9A (myosin IXA)
- N4BP2 (NEDD4 binding protein 2)
- NSD1 (nuclear receptor binding SET domain protein 1)
- OGA (O-GlcNAcase)
- PHIP (PHIP subunit of CUL4-Ring ligase complex)
- PIKFYVE (phosphoinositide kinase, FYVE-type zinc finger containing)
- PPIP5K2 (diphosphoinositol pentakisphosphate kinase 2)
- RAPGEF6 (Rap guanine nucleotide exchange factor 6)
- RNF111 (ring finger protein 111)
- SCAF8 (SR-related CTD associated factor 8)
- SENP7 (SUMO specific peptidase 7)
- SF3B1 (splicing factor 3b subunit 1)
- SLC35E2A (solute carrier family 35 member E2A (pseudogene))
- SON (SON DNA and RNA binding protein)
- SPG11 (SPG11 vesicle trafficking associated, spatacsin)
- SPOPL (speckle type BTB/POZ protein like)
- SRRM2 (serine/arginine repetitive matrix 2)
- ST8SIA6 (ST8 alpha-N-acetyl-neuraminide alpha-2,8-sialyltransferase 6)
- TBC1D9 (TBC1 domain family member 9)
- TMED8 (transmembrane p24 trafficking protein family member 8)
- TOGARAM1 (TOG array regulator of axonemal microtubules 1)
- TRIP12 (thyroid hormone receptor interactor 12)
- TTC17 (tetratricopeptide repeat domain 17)
- TTC21B (tetratricopeptide repeat domain 21B)
- USP24 (ubiquitin specific peptidase 24)
- USP34 (ubiquitin specific peptidase 34)
- VEZF1 (vascular endothelial zinc finger 1)
- VPS13B (vacuolar protein sorting 13 homolog B)
- WAPL (WAPL cohesin release factor)
- ZBTB44 (zinc finger and BTB domain containing 44)
- ZFP14 (ZFP14 zinc finger protein)
- ZKSCAN8 (zinc finger with KRAB and SCAN domains 8)
- ZNF221 (zinc finger protein 221)
- ZNF292 (zinc finger protein 292)
- ZNF33B (zinc finger protein 33B)
- ZNF417 (zinc finger protein 417)
- ZNF429 (zinc finger protein 429)
- ZNF43 (zinc finger protein 43)
- ZNF573 (zinc finger protein 573)
- ZNF609 (zinc finger protein 609)
- ZNF611 (zinc finger protein 611)
- ZNF718 (zinc finger protein 718)
- ZNF776 (zinc finger protein 776)
- ZNF792 (zinc finger protein 792)
- ZXDA (zinc finger X-linked duplicated A)
